PMC6547541-13059 2019 1713 MOESM2 ESM.xlsx-Betw DN-Unnamed 72
Homo sapiens, Enrichr library Rummagene signatures

Study: PMC6547541
Set type: gene sets mined from supplementary tables of open-access papers
Resource: https://rummagene.com/

Labelled down (37):
- MED31 (mediator complex subunit 31)
- MUC1 (mucin 1, cell surface associated)
- NFKBIL1 (NFKB inhibitor like 1)
- NOTCH3 (notch receptor 3)
- POLR2H (RNA polymerase II, I and III subunit H)
- PRRC2A (proline rich coiled-coil 2A)
- PSMD2 (proteasome 26S subunit ubiquitin receptor, non-ATPase 2)
- RELA (RELA proto-oncogene, NF-kB subunit)
- SAP18 (Sin3A associated protein 18)
- SCRT1 (scratch family transcriptional repressor 1)
- SIGMAR1 (sigma receptor chaperone 1)
- SIX2 (SIX homeobox 2)
- SLC12A7 (solute carrier family 12 member 7)
- SMAD1 (SMAD family member 1)
- SMAD6 (SMAD family member 6)
- SMARCA4 (SWI/SNF related BAF chromatin remodeling complex subunit ATPase 4)
- SMARCB1 (SWI/SNF related BAF chromatin remodeling complex subunit B1)
- SMARCC1 (SWI/SNF related BAF chromatin remodeling complex subunit C1)
- SMO (smoothened, frizzled class receptor)
- SNRNP70 (small nuclear ribonucleoprotein U1 subunit 70)
- SNX6 (sorting nexin 6)
- SRPK1 (SRSF protein kinase 1)
- TADA3 (transcriptional adaptor 3)
- TAF11 (TATA-box binding protein associated factor 11)
- TAGLN3 (transgelin 3)
- TGIF1 (TGFB induced factor homeobox 1)
- TICAM1 (TIR domain containing adaptor molecule 1)
- TNIP1 (TNFAIP3 interacting protein 1)
- TRIM32 (tripartite motif containing 32)
- TRIM9 (tripartite motif containing 9)
- XRCC6 (X-ray repair cross complementing 6)
- YAP1 (Yes1 associated transcriptional regulator)
- YTHDF2 (YTH N6-methyladenosine RNA binding protein F2)
- YWHAQ (tyrosine 3-monooxygenase/tryptophan 5-monooxygenase activation protein theta)
- ZBTB42 (zinc finger and BTB domain containing 42)
- ZBTB7A (zinc finger and BTB domain containing 7A)
- ZC3H12A (zinc finger CCCH-type containing 12A)
